# Burkitt Lymphoma

Organism: Homo sapiens
Source: miEAA, MNDR precursor

microRNAs (12):
hsa-mir-486-1, hsa-mir-124-3, hsa-mir-1184-1, hsa-mir-509-1, hsa-mir-451a, hsa-mir-1972-1, hsa-mir-151a, hsa-mir-371a, hsa-mir-664a, hsa-mir-203a, hsa-mir-124-2, hsa-mir-663a
